Organism: Homo sapiens
Source: Harmonizome dataset GO Molecular Function Annotations 2015
Set type: molecular function

Genes (26):
ACKR2 ACKR3 ACKR4 CCR1 CCR10 CCR2 CCR3 CCR4 CCR5 CCR6 CCR7 CCR8 CCR9 CCRL2 CMKLR1 CX3CR1 CXCR1 CXCR2 CXCR3 CXCR4 CXCR5 CXCR6 GPR17 GPR75 RGR
XCR1

Gene list: chemokine receptor activity
Combining with a chemokine, and transmitting the signal from one side of the membrane to the other to initiate a change in cell activity. Chemokines are a family of small chemotactic cytokines; their name is derived from their ability to induce directed chemotaxis in nearby responsive cells. All chemokines possess a number of conserved cysteine residues involved in intramolecular disulfide bond formation. Some chemokines are considered pro-inflammatory and can be induced during an immune response to recruit cells of the immune system to a site of infection, while others are considered homeostatic and are involved in controlling the migration of cells during normal processes of tissue maintenance or development. Chemokines are found in all vertebrates, some viruses and some bacteria. (Gene Ontology, GO_0004950)
Link: http://amigo.geneontology.org/amigo/term/GO:0004950
